Set: apobec3c
Species: Homo sapiens
Database: Harmonizome dataset GeneRIF Biological Term Annotations
Description: apolipoprotein B mRNA editing enzyme, catalytic polypeptide-like 3C. This gene is a member of the cytidine deaminase gene family. It is one of seven related genes or pseudogenes found in a cluster thought to result from gene duplication, on chromosome 22. Members of the cluster encode proteins that are structurally and functionally related to the C to U RNA-editing cytidine deaminase APOBEC1. It is thought that the proteins may be RNA editing enzymes and have roles in growth or cell cycle control. [provided by RefSeq, Jul 2008] (NCBI Entrez Gene Database, 27350)
Set type: biological term
Association: gene-biological term associations from literature-supported statements describing functions of genes
Measurement: association by literature curation

Genes (4):
- APOBEC3C (apolipoprotein B mRNA editing enzyme catalytic subunit 3C)
- APOBEC3G (apolipoprotein B mRNA editing enzyme catalytic subunit 3G)
- APOBEC3H (apolipoprotein B mRNA editing enzyme catalytic subunit 3H)
- RN7SK (RNA component of 7SK nuclear ribonucleoprotein)
